TG(18:2(9Z,12Z)/20:3n6/22:5(7Z,10Z,13Z,16Z,19Z))
Homo sapiens, Harmonizome dataset HMDB Metabolites of Enzymes

Link: http://www.hmdb.ca/metabolites/HMDB52678
Set type: metabolite
Association: protein-metabolite associations by manual literature curation
Measurement: association by literature curation

Genes (34):
APOA1, APOA4, APOA5, APOB, APOC3, APOE, CD36, CEL, CES1, CETP, CPT1A, CPT1B, CPT2, DGAT1, DGAT2, LIPA, LIPC, LIPE, LIPF, LIPG, LPL, MGLL, MOGAT1, MOGAT2, MOGAT3,
MTTP, P4HB, PLB1, PNLIP, PNLIPRP1, PNLIPRP2, PNPLA3, PNPLA4, SLC27A1
